# GO0042626 atpase activity coupled to transmembrane movement of substances

Organism: Homo sapiens
Source: miEAA, miRWalk GO mature

microRNAs (43):
hsa-let-7b-5p hsa-miR-1-3p hsa-miR-10a-5p hsa-miR-1229-3p hsa-miR-124-3p hsa-miR-125b-5p hsa-miR-134-5p hsa-miR-142-3p hsa-miR-148b-3p hsa-miR-155-5p hsa-miR-16-5p hsa-miR-17-3p hsa-miR-183-5p hsa-miR-188-5p hsa-miR-192-5p hsa-miR-195-5p hsa-miR-197-3p hsa-miR-20a-5p hsa-miR-21-5p hsa-miR-23a-3p hsa-miR-23b-3p hsa-miR-26a-5p hsa-miR-26b-5p hsa-miR-296-5p hsa-miR-324-5p
hsa-mir-328 hsa-miR-328-3p hsa-miR-335-5p hsa-miR-339-5p hsa-miR-33a-5p hsa-miR-345-5p hsa-miR-423-5p hsa-miR-451a hsa-miR-484 hsa-miR-519c-3p hsa-miR-520h hsa-miR-615-3p hsa-miR-7-5p hsa-miR-9-5p hsa-miR-92a-3p hsa-miR-92b-3p hsa-miR-935 hsa-miR-98-5p
